KIAA0907
Homo sapiens, miEAA, miRTarBase mature

microRNAs (34):
- hsa-miR-3936
- hsa-miR-6860
- hsa-miR-1285-3p
- hsa-miR-1178-3p
- hsa-miR-466
- hsa-miR-362-3p
- hsa-miR-329-3p
- hsa-miR-18a-5p
- hsa-miR-148b-3p
- hsa-miR-152-3p
- hsa-miR-218-2-3p
- hsa-miR-140-3p
- hsa-miR-19b-3p
- hsa-miR-8052
- hsa-miR-3941
- hsa-miR-6856-3p
- hsa-miR-19a-3p
- hsa-miR-4640-3p
- hsa-miR-6756-3p
- hsa-miR-603
- hsa-miR-5685
- hsa-miR-4652-5p
- hsa-miR-5189-5p
- hsa-miR-4515
- hsa-miR-612
- hsa-miR-3127-3p
- hsa-miR-4690-3p
- hsa-miR-3187-5p
- hsa-miR-324-5p
- hsa-miR-148a-3p
- hsa-miR-3199
- hsa-miR-8485
- hsa-miR-4672
- hsa-miR-4276
